# abnormal hepatic portal vein formation

Organism: Mus musculus
Source: Mouse Genome Informatics, Mammalian Phenotype annotations of single-gene genotypes

aberrant formation of the wide short vein formed from the confluence of the superior mesenteric, inferior mesenteric and splenic veins, and then divides into the right and left branches which ramify with the liver

Genes whose perturbation gives this phenotype (2):
- Rpgrip1l (Rpgrip1-like): Rpgrip1l<tm1a(EUCOMM)Wtsi>/Rpgrip1l<tm1a(EUCOMM)Wtsi>
- Chtop (chromatin target of PRMT1): Chtop<tm1a(EUCOMM)Wtsi>/Chtop<tm1a(EUCOMM)Wtsi>

Identifier: MP:0013853
Synonyms: abnormal HPV formation; abnormal portal vein formation; abnormal PV formation
Parent terms: is a abnormal hepatic portal vein morphology
